Organism: Homo sapiens
Source: GTRD 20.06 (part 3 of 11)
Method: at least one ChIP-seq meta-cluster of the factor in the promoter, -1000 to +100 bp from the transcription start site

Bound genes, continued:
CREB1, CREB3, CREB3L1, CREB3L2, CREB3L3, CREB3L4, CREB5, CREBBP, CREBL2, CREBRF, CREBZF, CREG1, CREG2, CRELD1, CRELD2, CREM, CRHBP, CRHR1, CRHR2, CRIM1, CRIM1-DT, CRIP1, CRIP1P3, CRIP2, CRIP3,
CRIPT, CRIPTO, CRISPLD1, CRISPLD2, CRK, CRKL, CRLF1, CRLF3, CRLS1, CRMP1, CRNKL1, CRNN, CROCC, CROCC2, CROCCP2, CROCCP3, CROT, CRPPA, CRPPA-AS1, CRTAC1, CRTAP, CRTC1, CRTC2, CRTC3, CRTC3-AS1,
CRY1, CRY2, CRYAB, CRYBA1, CRYBA2, CRYBB1, CRYBB2, CRYBB2P1, CRYBB3, CRYBG1, CRYBG2, CRYBG3, CRYGD, CRYGN, CRYL1, CRYM, CRYZ, CRYZL1, CRYZL2P, CRYZL2P-SEC16B, CS, CSAD, CSDC2, CSDE1, CSE1L,
CSE1L-DT, CSF1, CSF1R, CSF2, CSF2RA, CSF2RB, CSF2RBP1, CSF3, CSF3R, CSGALNACT1, CSGALNACT2, CSGALNACT2-DT, CSH1, CSH2, CSK, CSKMT, CSMD1, CSMD2, CSMD2-AS1, CSMD3, CSNK1A1, CSNK1A1P1, CSNK1D, CSNK1E, CSNK1G1,
CSNK1G2, CSNK1G2-AS1, CSNK1G3, CSNK2A1, CSNK2A2, CSNK2B, CSP2, CSPG4, CSPG4P13, CSPG5, CSPP1, CSRNP1, CSRNP2, CSRP1, CSRP1-AS1, CSRP2, CST11, CST12P, CST2, CST3, CST4, CST5, CST6, CST7, CST9,
CST9LP2, CSTA, CSTB, CSTBP1, CSTF1, CSTF2, CSTF2T, CSTF3, CSTF3-DT, CSTP1, CSTPP1, CT62, CT66, CT70, CT75, CTAGE10P, CTAGE11P, CTAGE7P, CTB-30L5.1, CTBP1, CTBP1-AS, CTBP1-DT, CTBP2, CTBP2P4, CTBP2P7,
CTBS, CTC1, CTCF, CTCFL, CTDNEP1, CTDP1, CTDP1-DT, CTDSP1, CTDSP2, CTDSPL, CTDSPL2, CTF1, CTF2P, CTH, CTHRC1, CTIF, CTNNA1, CTNNA1-AS1, CTNNA2, CTNNAL1, CTNNB1, CTNNBIP1, CTNNBL1, CTNND1, CTNND2,
CTNS, CTPS1, CTR9, CTRB1, CTRB2, CTRL, CTSA, CTSB, CTSC, CTSD, CTSE, CTSF, CTSH, CTSK, CTSL, CTSL3P, CTSS, CTSV, CTSZ, CTTN, CTTNBP2, CTTNBP2NL, CTU1, CTU2, CTXN1,
CTXN2, CTXND1, CU104787.1, CUBN, CUEDC1, CUEDC2, CUL1, CUL2, CUL3, CUL4A, CUL5, CUL7, CUL9, CUTA, CUTALP, CUTC, CUX1, CWC15, CWC22, CWC25, CWC27, CWF19L1, CWH43, CX3CL1, CX3CR1,
CXADR, CXCL1, CXCL11, CXCL12, CXCL13, CXCL14, CXCL16, CXCL2, CXCL6, CXCR1, CXCR2, CXCR4, CXCR6, CXorf38, CXorf58, CXXC1, CXXC1P1, CXXC5, CXXC5-AS1, CYB561, CYB561A3, CYB561D1, CYB561D2, CYB5A, CYB5D1,
CYB5D2, CYB5R1, CYB5R2, CYB5R3, CYB5R4, CYB5R5, CYBA, CYBC1, CYBRD1, CYC1, CYCS, CYCTP, CYFIP1, CYFIP2, CYGB, CYKILR, CYLD, CYLD-AS1, CYMP, CYMP-AS1, CYP11A1, CYP11B1, CYP17A1, CYP17A1-AS1, CYP19A1,
CYP1A1, CYP1B1, CYP1B1-AS1, CYP20A1, CYP24A1, CYP26A1, CYP26B1, CYP26C1, CYP27A1, CYP27B1, CYP27C1, CYP2AB1P, CYP2B6, CYP2B7P, CYP2D6, CYP2D8P, CYP2E1, CYP2F1, CYP2G1P, CYP2J2, CYP2R1, CYP2S1, CYP2T1P, CYP2T3P, CYP2U1,
CYP2W1, CYP39A1, CYP46A1, CYP4A11, CYP4B1, CYP4F11, CYP4F12, CYP4F2, CYP4F22, CYP4F3, CYP4F35P, CYP4F8, CYP4V2, CYP51A1, CYP51A1-AS1, CYP7B1, CYREN, CYRIA, CYRIB, CYSRT1, CYSTM1, CYTH1, CYTH1P1, CYTH2, CYTH3,
CYTH4, CYTL1, CYYR1-AS1, CZIB, CZIB-DT, D2HGDH, DAAM1, DAAM2, DAB1, DAB1-AS1, DAB2, DAB2IP, DACH1, DACT1, DACT2, DACT3, DACT3-AS1, DAD1, DAG1, DAGLA, DAGLB, DALRD3, DANCR, DAO, DAOA,
DAP, DAP-DT, DAP3, DAPK1, DAPK2, DAPK3, DAPP1, DARS1, DARS1-AS1, DARS2, DAW1, DAXX, DAZAP1, DAZAP2, DAZL, DBF4, DBF4B, DBF4P2, DBI, DBIL5P, DBN1, DBNDD1, DBNDD2, DBNL, DBP,
DBR1, DBT, DBX1, DBX2, DCAF1, DCAF10, DCAF11, DCAF12, DCAF13, DCAF15, DCAF16, DCAF17, DCAF4, DCAF4L2, DCAF5, DCAF6, DCAF7, DCAF8, DCAF8-DT, DCAKD, DCBLD1, DCBLD2, DCDC2, DCDC2C, DCHS1,
DCHS2, DCK, DCLK1, DCLK2, DCLK3, DCLRE1A, DCLRE1B, DCLRE1C, DCN, DCP1A, DCP1B, DCP2, DCPH1, DCPS, DCST2, DCSTAMP, DCT, DCTD, DCTN1, DCTN2, DCTN4, DCTN5, DCTN6-DT, DCTPP1, DCUN1D1,
DCUN1D2, DCUN1D3, DCUN1D4, DCUN1D5, DCXR, DCXR-DT, DDA1, DDAH1, DDAH2, DDB1, DDB2, DDC, DDC-AS1, DDHD1, DDHD1-DT, DDHD2, DDI1, DDI2, DDIAS, DDIT3, DDIT4, DDIT4-AS1, DDIT4L, DDIT4L-AS1, DDN,
DDN-AS1, DDOST, DDR1, DDR2, DDRGK1, DDX1, DDX10, DDX10P2, DDX11, DDX11-AS1, DDX11L17, DDX12B, DDX17, DDX18, DDX18P3, DDX19A, DDX19A-DT, DDX19B, DDX20, DDX21, DDX23, DDX24, DDX25, DDX27, DDX31,
DDX39A, DDX39B, DDX39B-AS1, DDX3X, DDX3Y, DDX4, DDX41, DDX42, DDX43, DDX46, DDX47, DDX49, DDX5, DDX50, DDX51, DDX52, DDX54, DDX55, DDX56, DDX59, DDX59-AS1, DDX5P1, DDX6, DDX60, DDX60L,
DEAF1, DECR1, DECR2, DEDD, DEDD2, DEF6, DEF8, DEFB108B, DEFB119, DEFB124, DEFB126, DEFB131B, DEFB135, DEGS1, DEGS2, DEK, DELE1, DELEC1, DENND10, DENND11, DENND1A, DENND1B, DENND1C, DENND2A, DENND2B,
DENND2C, DENND2D, DENND3, DENND3-AS1, DENND4A, DENND4B, DENND4C, DENND5A, DENND5B, DENND5B-AS1, DENND6A, DENND6A-DT, DENND6B, DENR, DEPDC1, DEPDC1-AS1, DEPDC1B, DEPDC4, DEPDC5, DEPDC7, DEPP1, DEPTOR, DERA, DERL2, DERL3,
DES, DESI1, DESI2, DET1, DEUP1, DEXI, DFFA, DFFB, DFFBP1, DGAT1, DGAT2, DGAT2-DT, DGAT2L6, DGCR2, DGCR5-1, DGCR6L, DGCR8, DGKA, DGKD, DGKE, DGKG, DGKH, DGKI, DGKQ, DGKZ,
DGLUCY, DGUOK, DGUOK-AS1, DHCR24, DHCR7, DHCR7-DT, DHDDS, DHDH, DHFR, DHFR2, DHH, DHH-AS1, DHODH, DHPS, DHRS1, DHRS11, DHRS12, DHRS13, DHRS2, DHRS3, DHRS4, DHRS4-AS1, DHRS4L1, DHRS4L2, DHRS7,
DHRS7B, DHRS9, DHTKD1, DHX15, DHX16, DHX29, DHX30, DHX32, DHX33, DHX34, DHX35, DHX36, DHX37, DHX38, DHX40, DHX57, DHX58, DHX8, DHX9, DIABLO, DIAPH1, DIAPH1-AS1, DIAPH2, DIAPH2-AS1, DIAPH3,
DICER1, DICER1-AS1, DIDO1, DIMT1P1, DIO1, DIO3, DIO3OS, DIP2A, DIP2B, DIP2C, DIP2C-AS1, DIPK1A, DIPK1B, DIPK1C, DIPK2A, DIRAS1, DIRAS2, DIRC3, DIS3, DIS3L, DIS3L-AS1, DIS3L2, DISC1, DISC1-IT1, DISP1,
DISP2, DISP3, DIXDC1, DKC1, DKFZP434A062, DKK1, DKK2, DKK3, DKKL1, DLAT, DLC1, DLD, DLEC1, DLEU1-AS1, DLEU2, DLG1, DLG1-AS1, DLG2, DLG3, DLG4, DLG5, DLGAP1, DLGAP1-AS4, DLGAP1-AS6, DLGAP2,
DLGAP2-AS1, DLGAP3, DLGAP4, DLGAP4-AS1, DLGAP5, DLK1, DLK2, DLL1, DLL3, DLL4, DLST, DLX1, DLX2-DT, DLX3, DLX4, DLX5, DLX6, DMAC1, DMAC2, DMAC2L, DMAP1, DMBT1L1, DMBX1, DMC1, DMD,
DMGDH, DMKN, DMPK, DMRT1, DMRT2, DMRT3, DMRTA1, DMRTC2, DMTF1, DMTF1-AS1, DMTN, DMWD, DMXL1, DMXL2, DNA2, DNAAF1, DNAAF10, DNAAF11, DNAAF19, DNAAF3, DNAAF4, DNAAF4-CCPG1, DNAAF5, DNAAF6, DNAAF8,
DNAAF9, DNAH1, DNAH10, DNAH11, DNAH14, DNAH17, DNAH2, DNAH3, DNAH5, DNAH6, DNAH7, DNAH8, DNAH9, DNAI1, DNAI2, DNAI3, DNAI4, DNAI7, DNAJA1, DNAJA2, DNAJA2-DT, DNAJA3, DNAJA4, DNAJA4-DT, DNAJB1,
DNAJB11, DNAJB12, DNAJB14, DNAJB1P2, DNAJB2, DNAJB3, DNAJB4, DNAJB5, DNAJB5-DT, DNAJB6, DNAJB6P8, DNAJB8, DNAJB8-AS1, DNAJB9, DNAJC1, DNAJC10, DNAJC11, DNAJC13, DNAJC14, DNAJC16, DNAJC17, DNAJC18, DNAJC19, DNAJC19P2, DNAJC2,
DNAJC21, DNAJC22, DNAJC25, DNAJC25-GNG10, DNAJC27, DNAJC27-AS1, DNAJC3, DNAJC3-DT, DNAJC30, DNAJC4, DNAJC5, DNAJC5B, DNAJC6, DNAJC7, DNAJC8, DNAJC9, DNAJC9-AS1, DNAL1, DNALI1, DNASE1, DNASE1L1, DNASE1L2, DNASE1L3, DNASE2, DNER,
DNHD1, DNLZ, DNM1, DNM1L, DNM2, DNM3, DNM3-IT1, DNMBP, DNMT1, DNMT3A, DNMT3B, DNMT3L, DNPEP, DNPEP-AS1, DNPH1, DNTTIP1, DNTTIP2, DOC2A, DOC2B, DOCK1, DOCK10, DOCK11, DOCK2, DOCK3, DOCK4,
DOCK5, DOCK6, DOCK7, DOCK7-DT, DOCK8, DOCK9, DOHH, DOK1, DOK2, DOK3, DOK4, DOK5, DOK6, DOK7, DOLK, DOLPP1, DONSON, DOP1A, DOP1B, DORIP1, DOT1L, DOT1L-AS1, DPAGT1, DPCD, DPEP1,
DPEP2, DPEP2NB, DPEP3, DPF1, DPF2, DPF3, DPH1, DPH2, DPH3, DPH3P2, DPH5, DPH5-DT, DPH6, DPH6-DT, DPH7, DPM1, DPM2, DPM3, DPP10, DPP10-AS1, DPP3, DPP4, DPP6, DPP7, DPP8,
DPP9, DPP9-AS1, DPPA2, DPPA3, DPPA3P6, DPPA3P8, DPY19L1, DPY19L2, DPY19L2P1, DPY19L2P2, DPY19L2P3, DPY19L2P5, DPY19L3, DPY19L3-DT, DPY19L4, DPY30, DPYD, DPYD-AS1, DPYS, DPYSL2, DPYSL3, DPYSL4, DPYSL5, DQX1, DR1,
DRAM1, DRAM2, DRAP1, DRAXIN, DRC1, DRC10, DRC11, DRC11L, DRC2, DRC3, DRC4, DRC5, DRC7, DRC8, DRC9, DRD1, DRD2, DRD4, DRG1, DRG2, DRGX, DRICH1, DROSHA, DRP2, DSC2,
DSC3, DSCAM, DSCAML1, DSCC1, DSCR9, DSE, DSEL, DSEL-AS1, DSG1, DSG1-AS1, DSG2, DSG3, DSN1, DSP, DSP-AS1, DST, DSTN, DSTYK, DTD1, DTD2, DTHD1, DTL, DTNA, DTNA-AS1, DTNB,
DTNBP1, DTWD1, DTWD1P1, DTWD2, DTX1, DTX2, DTX2P1-UPK3BP1-PMS2P11, DTX3L, DTX4, DTYMK, DUBR, DUOX1, DUOX2, DUOXA1, DUOXA2, DUS1L, DUS2, DUS3L, DUS4L, DUSP1, DUSP10, DUSP11, DUSP12, DUSP13B, DUSP14,
DUSP15, DUSP16, DUSP18, DUSP19, DUSP2, DUSP22, DUSP23, DUSP26, DUSP28, DUSP3, DUSP4, DUSP5, DUSP6, DUSP7, DUSP8, DUSP9, DUT, DUT-AS1, DUX4L17, DUX4L18, DUX4L26, DUX4L34, DVL1, DVL2, DVL3,
DXO, DYDC1, DYM, DYNC1H1, DYNC1I1, DYNC1I2, DYNC1LI1, DYNC1LI2, DYNC1LI2-DT, DYNC2H1, DYNC2I1, DYNC2I2, DYNC2LI1, DYNLL1, DYNLL2-DT, DYNLRB1, DYNLRB2, DYNLT1, DYNLT2, DYNLT2B, DYNLT3, DYNLT4, DYRK1A, DYRK1B, DYRK2,
DYRK3, DYRK3-AS1, DYRK4, DYSF, DZANK1, DZIP1, DZIP1L, DZIP3, E2F1, E2F2, E2F3, E2F4, E2F5, E2F6, E2F7, E2F8, E4F1, EAF2, EAPP, EARS2, EBAG9, EBF1, EBF2, EBF3, EBF4,
EBI3, EBLN3P, EBNA1BP2, EBP, EBPL, ECD, ECE1, ECE2, ECEL1, ECEL1P2, ECH1, ECHDC1, ECHDC2, ECHDC3, ECHS1, ECI1, ECI1-AS1, ECI2, ECI2-DT, ECM1, ECM2, ECPAS, ECRG4, ECSIT, ECT2,
EDA, EDA2R, EDAR, EDARADD, EDC4, EDDM13, EDDM3A, EDEM1, EDEM2, EDEM3, EDF1, EDIL3, EDIL3-DT, EDN1, EDN2, EDN3, EDNRA, EDRF1, EDRF1-DT, EEA1, EED, EEF1A1, EEF1A1P23, EEF1A1P4, EEF1A2,
EEF1AKMT1, EEF1AKMT2, EEF1AKMT3, EEF1B2, EEF1B2P7, EEF1D, EEF1DP6, EEF1E1, EEF1G, EEF1GP6, EEF1GP7, EEF2, EEF2K, EEF2KMT, EEFSEC, EEIG1, EEIG2, EEPD1, EFCAB10, EFCAB10-AS1, EFCAB11, EFCAB12, EFCAB13, EFCAB14, EFCAB14-AS1,
EFCAB3, EFCAB5, EFCAB6, EFCAB6-DT, EFCAB7, EFCAB8, EFCC1, EFEMP1, EFEMP2, EFHB, EFHC1, EFHC2, EFHD1, EFHD2, EFL1, EFNA1, EFNA2, EFNA3, EFNA4, EFNA4-EFNA3, EFNA5, EFNB2, EFNB3, EFR3A, EFR3B,
EFS, EFTUD2, EGF, EGFL7, EGFL8, EGFLAM, EGFLAM-AS1, EGFLAM-AS2, EGFLAM-AS4, EGFLAM-AS5, EGFR, EGILA, EGLN1, EGLN2, EGLN3, EGR1, EGR2, EGR3, EGR4, EHBP1, EHBP1-AS1, EHBP1L1, EHD1, EHD2, EHD3,
EHD4, EHF, EHHADH, EHMT1, EHMT2, EHMT2-AS1, EI24, EID1, EID3, EIF1, EIF1AD, EIF1AY, EIF1B, EIF2A, EIF2AK1, EIF2AK2, EIF2AK3, EIF2AK3-AS1, EIF2AK3-DT, EIF2AK4, EIF2B1, EIF2B2, EIF2B3, EIF2B4, EIF2B5,
EIF2D, EIF2S1, EIF2S2, EIF2S3, EIF3A, EIF3B, EIF3D, EIF3E, EIF3EP1, EIF3F, EIF3G, EIF3H, EIF3I, EIF3J, EIF3J-DT, EIF3K, EIF3L, EIF3LP1, EIF3M, EIF4A1, EIF4A1P4, EIF4A2, EIF4A3, EIF4B, EIF4E,
EIF4E1B, EIF4E2, EIF4E3, EIF4EBP1, EIF4EBP2, EIF4EBP3, EIF4ENIF1, EIF4G1, EIF4G2, EIF4G3, EIF4H, EIF5, EIF5A, EIF5A2, EIF5AP2, EIF5B, EIF6, EIPR1, ELAC1, ELAC2, ELANE, ELAPOR1, ELAPOR2, ELAVL1, ELAVL2,
ELAVL3, ELF1, ELF2, ELF3, ELF4, ELFN1, ELFN1-AS1, ELFN2, ELK3, ELK4, ELL, ELL2, ELL2P3, ELL3, ELMO1, ELMO2, ELMO3, ELMOD1, ELMOD2, ELMOD3, ELN, ELN-AS1, ELOA, ELOA-AS1, ELOA2,
ELOB, ELOBP3, ELOBP4, ELOC, ELOCP18, ELOCP23, ELOF1, ELOVL1, ELOVL2, ELOVL2-AS1, ELOVL3, ELOVL4, ELOVL5, ELOVL6, ELOVL7, ELP1, ELP2, ELP3, ELP4, ELP4-AS1, ELP5, ELP6, ELSPBP1, EMB, EMBP1,
EMC1, EMC1-AS1, EMC10, EMC2, EMC3, EMC4, EMC6, EMC7, EMC8, EMC9, EMD, EME1, EME2, EMG1, EMG1-1, EMID1, EMILIN1, EMILIN2, EMILIN3, EML1, EML2, EML2-AS1, EML3, EML4, EML5,
EML6, EMP1, EMP2, EMP3, EMSY, EMSY-DT, EMX1, EMX2, EMX2OS, EN1, EN2, EN2-DT, ENAH, ENC1, ENDOD1, ENDOG, ENDOV, ENG, ENGASE, ENHO, ENKD1, ENKUR, ENO1, ENO1-AS1, ENO2,
ENO3, ENO4, ENOPH1, ENOSF1, ENOX1, ENOX2, ENPEP, ENPP1, ENPP2, ENPP3, ENPP5, ENPP6, ENPP7P14, ENSA, ENSG00000004866, ENSG00000063587, ENSG00000064489, ENSG00000100101, ENSG00000101883, ENSG00000103200, ENSG00000103472, ENSG00000105793, ENSG00000105889, ENSG00000106540, ENSG00000108958,
ENSG00000111671, ENSG00000111780, ENSG00000111850, ENSG00000112541, ENSG00000114374, ENSG00000115239, ENSG00000116957, ENSG00000118976, ENSG00000119812, ENSG00000120341, ENSG00000120709, ENSG00000122043, ENSG00000123009, ENSG00000124224, ENSG00000124593, ENSG00000125514, ENSG00000126861, ENSG00000128438, ENSG00000130201, ENSG00000130703, ENSG00000131152, ENSG00000132204, ENSG00000133808, ENSG00000133961, ENSG00000137843,
ENSG00000139323, ENSG00000139656, ENSG00000140650, ENSG00000141858, ENSG00000141979, ENSG00000142539, ENSG00000144455, ENSG00000144785, ENSG00000145075, ENSG00000145391, ENSG00000145979, ENSG00000146147, ENSG00000148362, ENSG00000149557, ENSG00000150526, ENSG00000151067, ENSG00000151327, ENSG00000151611, ENSG00000152926, ENSG00000154874, ENSG00000156273, ENSG00000158169, ENSG00000158747, ENSG00000159216, ENSG00000159239,
ENSG00000159247, ENSG00000159712, ENSG00000162685, ENSG00000162840, ENSG00000163602, ENSG00000164053, ENSG00000164393, ENSG00000164616, ENSG00000165121, ENSG00000166104, ENSG00000166272, ENSG00000166848, ENSG00000166984, ENSG00000167459, ENSG00000167774, ENSG00000167807, ENSG00000168852, ENSG00000169075, ENSG00000169084, ENSG00000169093, ENSG00000169253, ENSG00000170647, ENSG00000170919, ENSG00000171570, ENSG00000171714,
ENSG00000172014, ENSG00000172746, ENSG00000173366, ENSG00000173867, ENSG00000174325, ENSG00000174403, ENSG00000174680, ENSG00000174840, ENSG00000175170, ENSG00000175841, ENSG00000176007, ENSG00000176043, ENSG00000176124, ENSG00000176183, ENSG00000176243, ENSG00000176510, ENSG00000176659, ENSG00000176700, ENSG00000176857, ENSG00000176912, ENSG00000176933, ENSG00000176998, ENSG00000177173, ENSG00000177261, ENSG00000177337,
ENSG00000177418, ENSG00000177447, ENSG00000177822, ENSG00000178082, ENSG00000178130, ENSG00000178596, ENSG00000178636, ENSG00000178836, ENSG00000178882, ENSG00000179038, ENSG00000179082, ENSG00000179141, ENSG00000179277, ENSG00000179342, ENSG00000179899, ENSG00000179967, ENSG00000180019, ENSG00000180071, ENSG00000180150, ENSG00000180172, ENSG00000180221, ENSG00000180385, ENSG00000180389, ENSG00000180610, ENSG00000180867,
ENSG00000181135, ENSG00000181222, ENSG00000181227, ENSG00000181355, ENSG00000181741, ENSG00000182057, ENSG00000182109, ENSG00000182257, ENSG00000182347, ENSG00000182621, ENSG00000182912, ENSG00000183055, ENSG00000183239, ENSG00000183514, ENSG00000183688, ENSG00000184012, ENSG00000184220, ENSG00000184414, ENSG00000184523, ENSG00000184906, ENSG00000185168, ENSG00000185275, ENSG00000185834, ENSG00000185960, ENSG00000186047,
ENSG00000186184, ENSG00000186301, ENSG00000186369, ENSG00000186448, ENSG00000186493, ENSG00000186854, ENSG00000186940, ENSG00000187172, ENSG00000187695, ENSG00000187952, ENSG00000187988, ENSG00000188002, ENSG00000188086, ENSG00000188185, ENSG00000188223, ENSG00000188280, ENSG00000188365, ENSG00000188765, ENSG00000188828, ENSG00000188850, ENSG00000196096, ENSG00000196205, ENSG00000196242, ENSG00000196295, ENSG00000196433,
ENSG00000196593, ENSG00000196605, ENSG00000196661, ENSG00000196826, ENSG00000196951, ENSG00000197099, ENSG00000197182, ENSG00000197376, ENSG00000197536, ENSG00000197912, ENSG00000197943, ENSG00000198106, ENSG00000198211, ENSG00000198454, ENSG00000198526, ENSG00000198788, ENSG00000198948, ENSG00000199218, ENSG00000199319, ENSG00000200084, ENSG00000200091, ENSG00000200304, ENSG00000200385, ENSG00000200708, ENSG00000200783,
ENSG00000201010, ENSG00000201078, ENSG00000201308, ENSG00000201384, ENSG00000201510, ENSG00000201533, ENSG00000201600, ENSG00000201827, ENSG00000201931, ENSG00000203321, ENSG00000203397, ENSG00000203435, ENSG00000203441, ENSG00000203497, ENSG00000203546, ENSG00000203648, ENSG00000203706, ENSG00000203709, ENSG00000203804, ENSG00000204003, ENSG00000204053, ENSG00000204055, ENSG00000204060, ENSG00000204194, ENSG00000204196,
ENSG00000204352, ENSG00000204422, ENSG00000204429, ENSG00000204434, ENSG00000204529, ENSG00000204652, ENSG00000204685, ENSG00000204791, ENSG00000204860, ENSG00000204894, ENSG00000205018, ENSG00000205100, ENSG00000205215, ENSG00000205312, ENSG00000205360, ENSG00000205361, ENSG00000205424, ENSG00000205464, ENSG00000205534, ENSG00000205579, ENSG00000205622, ENSG00000205682, ENSG00000205716, ENSG00000205754, ENSG00000205794,
ENSG00000206120, ENSG00000206145, ENSG00000206417, ENSG00000206549, ENSG00000206832, ENSG00000211513, ENSG00000211674, ENSG00000211678, ENSG00000211682, ENSG00000212127, ENSG00000212163, ENSG00000212555, ENSG00000212769, ENSG00000213014, ENSG00000213016, ENSG00000213025, ENSG00000213032, ENSG00000213033, ENSG00000213045, ENSG00000213060, ENSG00000213073, ENSG00000213077, ENSG00000213082, ENSG00000213089, ENSG00000213120,
ENSG00000213128, ENSG00000213133, ENSG00000213148, ENSG00000213160, ENSG00000213177, ENSG00000213178, ENSG00000213197, ENSG00000213204, ENSG00000213205, ENSG00000213212, ENSG00000213228, ENSG00000213232, ENSG00000213234, ENSG00000213277, ENSG00000213279, ENSG00000213297, ENSG00000213332, ENSG00000213362, ENSG00000213376, ENSG00000213400, ENSG00000213409, ENSG00000213411, ENSG00000213430, ENSG00000213434, ENSG00000213438,
ENSG00000213450, ENSG00000213453, ENSG00000213467, ENSG00000213483, ENSG00000213522, ENSG00000213539, ENSG00000213540, ENSG00000213549, ENSG00000213560, ENSG00000213604, ENSG00000213612, ENSG00000213630, ENSG00000213644, ENSG00000213703, ENSG00000213724, ENSG00000213730, ENSG00000213772, ENSG00000213857, ENSG00000213866, ENSG00000213888, ENSG00000213904, ENSG00000213946, ENSG00000213964, ENSG00000213997, ENSG00000213999,
ENSG00000214018, ENSG00000214027, ENSG00000214041, ENSG00000214067, ENSG00000214089, ENSG00000214132, ENSG00000214145, ENSG00000214189, ENSG00000214190, ENSG00000214195, ENSG00000214200, ENSG00000214210, ENSG00000214265, ENSG00000214288, ENSG00000214289, ENSG00000214298, ENSG00000214301, ENSG00000214330, ENSG00000214347, ENSG00000214369, ENSG00000214425, ENSG00000214439, ENSG00000214533, ENSG00000214534, ENSG00000214559,
ENSG00000214602, ENSG00000214646, ENSG00000214659, ENSG00000214684, ENSG00000214743, ENSG00000214772, ENSG00000214796, ENSG00000214807, ENSG00000214821, ENSG00000214826, ENSG00000214867, ENSG00000214875, ENSG00000214888, ENSG00000214890, ENSG00000214900, ENSG00000214904, ENSG00000214999, ENSG00000215049, ENSG00000215067, ENSG00000215117, ENSG00000215146, ENSG00000215154, ENSG00000215156, ENSG00000215158, ENSG00000215179,
ENSG00000215184, ENSG00000215296, ENSG00000215317, ENSG00000215326, ENSG00000215353, ENSG00000215367, ENSG00000215368, ENSG00000215369, ENSG00000215381, ENSG00000215440, ENSG00000215447, ENSG00000215448, ENSG00000215464, ENSG00000215478, ENSG00000215483, ENSG00000215486, ENSG00000215546, ENSG00000215572, ENSG00000215589, ENSG00000215720, ENSG00000215734, ENSG00000215802, ENSG00000215811, ENSG00000215838, ENSG00000215840,
ENSG00000215871, ENSG00000215873, ENSG00000215878, ENSG00000216307, ENSG00000216331, ENSG00000216352, ENSG00000216439, ENSG00000216621, ENSG00000216676, ENSG00000216723, ENSG00000216775, ENSG00000216835, ENSG00000216966, ENSG00000217004, ENSG00000217085, ENSG00000217094, ENSG00000217178, ENSG00000217268, ENSG00000217566, ENSG00000217783, ENSG00000217786, ENSG00000217801, ENSG00000217805, ENSG00000217825, ENSG00000217878,
ENSG00000218018, ENSG00000218027, ENSG00000218048, ENSG00000218073, ENSG00000218180, ENSG00000218213, ENSG00000218226, ENSG00000218363, ENSG00000218428, ENSG00000218475, ENSG00000218502, ENSG00000218582, ENSG00000218586, ENSG00000218672, ENSG00000218772, ENSG00000218868, ENSG00000218890, ENSG00000218976, ENSG00000218980, ENSG00000219088, ENSG00000219201, ENSG00000219222, ENSG00000219274, ENSG00000219294, ENSG00000219298,
ENSG00000219314, ENSG00000219375, ENSG00000219433, ENSG00000219491, ENSG00000219575, ENSG00000219681, ENSG00000219682, ENSG00000219700, ENSG00000219784, ENSG00000219790, ENSG00000219881, ENSG00000219891, ENSG00000219993, ENSG00000220267, ENSG00000220291, ENSG00000220377, ENSG00000220505, ENSG00000220804, ENSG00000220848, ENSG00000220884, ENSG00000220924, ENSG00000221031, ENSG00000221753, ENSG00000221857, ENSG00000221891,
ENSG00000221961, ENSG00000221990, ENSG00000222024, ENSG00000222174, ENSG00000222439, ENSG00000222448, ENSG00000222604, ENSG00000222895, ENSG00000223006, ENSG00000223118, ENSG00000223403, ENSG00000223419, ENSG00000223422, ENSG00000223428, ENSG00000223473, ENSG00000223475, ENSG00000223485, ENSG00000223495, ENSG00000223508, ENSG00000223511, ENSG00000223546, ENSG00000223620, ENSG00000223624, ENSG00000223635, ENSG00000223650,
ENSG00000223653, ENSG00000223657, ENSG00000223669, ENSG00000223672, ENSG00000223688, ENSG00000223716, ENSG00000223725, ENSG00000223734, ENSG00000223741, ENSG00000223745, ENSG00000223749, ENSG00000223768, ENSG00000223774, ENSG00000223782, ENSG00000223797, ENSG00000223799, ENSG00000223803, ENSG00000223813, ENSG00000223880, ENSG00000223897, ENSG00000223920, ENSG00000223935, ENSG00000223946, ENSG00000223984, ENSG00000224027,
ENSG00000224032, ENSG00000224040, ENSG00000224043, ENSG00000224063, ENSG00000224071, ENSG00000224078, ENSG00000224082, ENSG00000224086, ENSG00000224092, ENSG00000224097, ENSG00000224110, ENSG00000224128, ENSG00000224149, ENSG00000224157, ENSG00000224167, ENSG00000224188, ENSG00000224222, ENSG00000224238, ENSG00000224260, ENSG00000224277, ENSG00000224289, ENSG00000224309, ENSG00000224311, ENSG00000224312, ENSG00000224318,
ENSG00000224334, ENSG00000224337, ENSG00000224361, ENSG00000224366, ENSG00000224411, ENSG00000224418, ENSG00000224441, ENSG00000224448, ENSG00000224459, ENSG00000224463, ENSG00000224465, ENSG00000224466, ENSG00000224467, ENSG00000224476, ENSG00000224505, ENSG00000224540, ENSG00000224555, ENSG00000224565, ENSG00000224579, ENSG00000224589, ENSG00000224604, ENSG00000224614, ENSG00000224616, ENSG00000224620, ENSG00000224629,
ENSG00000224632, ENSG00000224637, ENSG00000224647, ENSG00000224653, ENSG00000224669, ENSG00000224680, ENSG00000224689, ENSG00000224711, ENSG00000224713, ENSG00000224727, ENSG00000224761, ENSG00000224764, ENSG00000224786, ENSG00000224806, ENSG00000224807, ENSG00000224825, ENSG00000224829, ENSG00000224836, ENSG00000224839, ENSG00000224861, ENSG00000224864, ENSG00000224887, ENSG00000224888, ENSG00000224896, ENSG00000224897,
ENSG00000224911, ENSG00000224916, ENSG00000224944, ENSG00000224963, ENSG00000225014, ENSG00000225039, ENSG00000225067, ENSG00000225098, ENSG00000225118, ENSG00000225122, ENSG00000225126, ENSG00000225138, ENSG00000225142, ENSG00000225165, ENSG00000225169, ENSG00000225173, ENSG00000225193, ENSG00000225205, ENSG00000225212, ENSG00000225216, ENSG00000225234, ENSG00000225238, ENSG00000225264, ENSG00000225275, ENSG00000225297,
ENSG00000225302, ENSG00000225336, ENSG00000225358, ENSG00000225369, ENSG00000225385, ENSG00000225392, ENSG00000225398, ENSG00000225422, ENSG00000225446, ENSG00000225448, ENSG00000225506, ENSG00000225510, ENSG00000225511, ENSG00000225513, ENSG00000225521, ENSG00000225549, ENSG00000225561, ENSG00000225574, ENSG00000225579, ENSG00000225585, ENSG00000225591, ENSG00000225603, ENSG00000225661, ENSG00000225673, ENSG00000225675,
ENSG00000225693, ENSG00000225712, ENSG00000225719, ENSG00000225720, ENSG00000225727, ENSG00000225745, ENSG00000225746, ENSG00000225760, ENSG00000225762, ENSG00000225774, ENSG00000225787, ENSG00000225806, ENSG00000225807, ENSG00000225808, ENSG00000225813, ENSG00000225814, ENSG00000225850, ENSG00000225857, ENSG00000225864, ENSG00000225870, ENSG00000225871, ENSG00000225900, ENSG00000225905, ENSG00000225914, ENSG00000225931,
ENSG00000225938, ENSG00000225969, ENSG00000225975, ENSG00000225978, ENSG00000225979, ENSG00000225981, ENSG00000225984, ENSG00000225992, ENSG00000226028, ENSG00000226036, ENSG00000226040, ENSG00000226041, ENSG00000226055, ENSG00000226057, ENSG00000226072, ENSG00000226074, ENSG00000226085, ENSG00000226121, ENSG00000226133, ENSG00000226160, ENSG00000226193, ENSG00000226200, ENSG00000226211, ENSG00000226212, ENSG00000226213,
ENSG00000226226, ENSG00000226253, ENSG00000226273, ENSG00000226301, ENSG00000226314, ENSG00000226330, ENSG00000226355, ENSG00000226366, ENSG00000226386, ENSG00000226390, ENSG00000226400, ENSG00000226412, ENSG00000226415, ENSG00000226419, ENSG00000226425, ENSG00000226427, ENSG00000226435, ENSG00000226445, ENSG00000226465, ENSG00000226472, ENSG00000226510, ENSG00000226519, ENSG00000226523, ENSG00000226564, ENSG00000226570,
ENSG00000226577, ENSG00000226604, ENSG00000226632, ENSG00000226644, ENSG00000226652, ENSG00000226659, ENSG00000226670, ENSG00000226695, ENSG00000226747, ENSG00000226756, ENSG00000226767, ENSG00000226803, ENSG00000226819, ENSG00000226822, ENSG00000226825, ENSG00000226840, ENSG00000226853, ENSG00000226859, ENSG00000226864, ENSG00000226900, ENSG00000226912, ENSG00000226938, ENSG00000226942, ENSG00000226944, ENSG00000226954,
ENSG00000226962, ENSG00000226965, ENSG00000226971, ENSG00000226972, ENSG00000226981, ENSG00000226986, ENSG00000226987, ENSG00000226989, ENSG00000227001, ENSG00000227018, ENSG00000227028, ENSG00000227036, ENSG00000227054, ENSG00000227055, ENSG00000227063, ENSG00000227068, ENSG00000227072, ENSG00000227080, ENSG00000227096, ENSG00000227110, ENSG00000227118, ENSG00000227141, ENSG00000227154, ENSG00000227195, ENSG00000227203,
ENSG00000227227, ENSG00000227236, ENSG00000227241, ENSG00000227262, ENSG00000227288, ENSG00000227352, ENSG00000227370, ENSG00000227376, ENSG00000227397, ENSG00000227398, ENSG00000227406, ENSG00000227438, ENSG00000227468, ENSG00000227482, ENSG00000227487, ENSG00000227491, ENSG00000227492, ENSG00000227508, ENSG00000227540, ENSG00000227543, ENSG00000227585, ENSG00000227589, ENSG00000227621, ENSG00000227638, ENSG00000227671,
ENSG00000227682, ENSG00000227702, ENSG00000227710, ENSG00000227713, ENSG00000227742, ENSG00000227765, ENSG00000227766, ENSG00000227775, ENSG00000227779, ENSG00000227799, ENSG00000227803, ENSG00000227817, ENSG00000227835, ENSG00000227842, ENSG00000227845, ENSG00000227873, ENSG00000227887, ENSG00000227905, ENSG00000227910, ENSG00000227919, ENSG00000227925, ENSG00000227938, ENSG00000227946, ENSG00000227953, ENSG00000227959,
ENSG00000227962, ENSG00000227968, ENSG00000227988, ENSG00000228004, ENSG00000228007, ENSG00000228014, ENSG00000228015, ENSG00000228036, ENSG00000228037, ENSG00000228043, ENSG00000228054, ENSG00000228065, ENSG00000228067, ENSG00000228082, ENSG00000228095, ENSG00000228098, ENSG00000228132, ENSG00000228135, ENSG00000228144, ENSG00000228146, ENSG00000228154, ENSG00000228161, ENSG00000228174, ENSG00000228175, ENSG00000228184,
ENSG00000228201, ENSG00000228231, ENSG00000228236, ENSG00000228242, ENSG00000228248, ENSG00000228252, ENSG00000228259, ENSG00000228261, ENSG00000228265, ENSG00000228274, ENSG00000228283, ENSG00000228288, ENSG00000228293, ENSG00000228305, ENSG00000228323, ENSG00000228327, ENSG00000228340, ENSG00000228348, ENSG00000228350, ENSG00000228366, ENSG00000228393, ENSG00000228404, ENSG00000228432, ENSG00000228438, ENSG00000228446,
ENSG00000228459, ENSG00000228481, ENSG00000228485, ENSG00000228502, ENSG00000228512, ENSG00000228525, ENSG00000228589, ENSG00000228590, ENSG00000228593, ENSG00000228616, ENSG00000228620, ENSG00000228624, ENSG00000228638, ENSG00000228665, ENSG00000228667, ENSG00000228702, ENSG00000228703, ENSG00000228721, ENSG00000228750, ENSG00000228782, ENSG00000228791, ENSG00000228801, ENSG00000228816, ENSG00000228829, ENSG00000228835,
ENSG00000228839, ENSG00000228848, ENSG00000228860, ENSG00000228897, ENSG00000228903, ENSG00000228917, ENSG00000228935, ENSG00000228956, ENSG00000228966, ENSG00000228974, ENSG00000229007, ENSG00000229020, ENSG00000229023, ENSG00000229032, ENSG00000229068, ENSG00000229081, ENSG00000229097, ENSG00000229106, ENSG00000229131, ENSG00000229140, ENSG00000229143, ENSG00000229167, ENSG00000229173, ENSG00000229182, ENSG00000229186,
ENSG00000229207, ENSG00000229259, ENSG00000229291, ENSG00000229299, ENSG00000229303, ENSG00000229324, ENSG00000229334, ENSG00000229338, ENSG00000229358, ENSG00000229365, ENSG00000229388, ENSG00000229389, ENSG00000229407, ENSG00000229435, ENSG00000229457, ENSG00000229473, ENSG00000229485, ENSG00000229486, ENSG00000229511, ENSG00000229534, ENSG00000229539, ENSG00000229546, ENSG00000229559, ENSG00000229582, ENSG00000229590

Factor: TP63 (tumor protein p63)
